Disease: X-linked panhypopituitarism
Species: Rattus norvegicus
Database: Rat Genome Database disease ontology annotations
Description: A combined pituitary hormone deficiency that has material basis in duplications in the SOX3 gene on chromosome Xq27.1.
Identifier: DOID:0111779
Synonyms: PHPX; pituitary dwarfism IV
Parent terms: is a X-linked monogenic disease; is a combined pituitary hormone deficiency
Child terms with annotated genes: INTELLECTUAL DEVELOPMENTAL DISORDER, X-LINKED, WITH PANHYPOPITUITARISM (1)
Evidence codes: ISO sequence orthology

Genes annotated directly (1):
- Sox3 (SRY-box transcription factor 3): ISO from CTD; ISO from OMIM; ISO from ClinVar PMID:25741868
